Organism: Rattus norvegicus
Source: Gene Ontology annotations
Aspect: biological process
Evidence codes: IEA electronic annotation; ISO sequence orthology

Genes annotated directly (4):
- Il3 (interleukin 3): acts upstream of or within, ISO
- Kitlg (KIT ligand): acts upstream of or within, ISO
- Lyn (LYN proto-oncogene, Src family tyrosine kinase): involved in, IEA; ISO
- Stat5a (signal transducer and activator of transcription 5A): acts upstream of or within, ISO

GO term: positive regulation of mast cell proliferation
Any process that activates or increases the rate or extent of mast cell proliferation.
Identifier: GO:0070668
Synonyms: up regulation of mast cell proliferation; up-regulation of mast cell proliferation; upregulation of mast cell proliferation
Parent terms: is a positive regulation of leukocyte proliferation; is a regulation of mast cell proliferation
Regulates: positively regulates mast cell proliferation
